Pierre-Robin sequence-Manzke dysostosis-clinodactyly of the index finger syndrome
Homo sapiens, Orphanet rare diseases and associated genes

Catel-Manzke syndrome is a rare bone disease characterized by bilateral hyperphalangy and clinodactyly of the index finger typically in association with Pierre Robin sequence comprising micrognathia, cleft palate and glossoptosis.

Identifier: ORPHA:1388
Parent terms: is a Syndrome with limb duplication, polydactyly, syndactyly, and/or hyperphalangy; is a Orofacial clefting syndrome; is a Multiple congenital anomalies/dysmorphic syndrome-intellectual disability; is a Genetic multiple congenital anomalies/dysmorphic syndrome-intellectual disability

Associated genes (1):
- TGDS (TDP-glucose 4,6-dehydratase): disease-causing germline mutation(s), PMID:25480037
